# morphogenesis of a branching epithelium

Organism: Xenopus laevis
Source: Gene Ontology annotations
Aspect: biological process
Evidence codes: IEA electronic annotation

The process in which the anatomical structures of a branched epithelium are generated and organized.

Genes annotated directly (2):
- btbd7.L (BTB (POZ) domain containing 7 L homeolog): acts upstream of or within, IEA
- btbd7.S (BTB (POZ) domain containing 7 S homeolog): acts upstream of or within, IEA

Further genes annotated to more specific terms (6):
gdnf.L, aplnr.S, sfrp5.L, tcf21.L, aplnr.L, fgf1.L

Identifier: GO:0061138
Parent terms: is a morphogenesis of a branching structure; is a morphogenesis of an epithelium
Child terms with annotated genes: branching morphogenesis of an epithelial tube (5); branch elongation of an epithelium (1); branching involved in pancreas morphogenesis (1)
